GSK1581428A
Homo sapiens, Probes & Drugs

Targets (16):
- LATS1 (large tumor suppressor kinase 1): inhibitor; biochemical pActivity 5.95
- PRKACA (protein kinase cAMP-activated catalytic subunit alpha): inhibitor; biochemical pActivity 7.51
- CDC42BPA (CDC42 binding protein kinase alpha): inhibitor; biochemical pActivity 7.54
- PRKCD (protein kinase C delta): inhibitor; biochemical pActivity 6.14
- AAK1 (AP2 associated kinase 1): inhibitor; biochemical pActivity 7.26
- ROCK2 (Rho associated coiled-coil containing protein kinase 2): inhibitor; biochemical pActivity 7.64
- PKN1 (protein kinase N1): inhibitor; biochemical pActivity 6.27
- CDC42BPB (CDC42 binding protein kinase beta): inhibitor; biochemical pActivity 7.98
- ROCK1 (Rho associated coiled-coil containing protein kinase 1): inhibitor; biochemical pActivity 7.53
- PRKG1 (protein kinase cGMP-dependent 1): inhibitor; biochemical pActivity 7.38
- PRKACB (protein kinase cAMP-activated catalytic subunit beta): inhibitor; biochemical pActivity 7.3
- PRKX (protein kinase cAMP-dependent X-linked catalytic subunit): inhibitor; biochemical pActivity 7.83
- PRKCA (protein kinase C alpha): inhibitor; biochemical pActivity 5.68
- PKN2 (protein kinase N2): inhibitor; biochemical pActivity 6.34
- RPS6KB1 (ribosomal protein S6 kinase B1): inhibitor; biochemical pActivity 6.75
- RPS6KA5 (ribosomal protein S6 kinase A5): inhibitor; biochemical pActivity 5.87
